# protein homodimerization activity (GO:0042803)

Organism: Danio rerio
Source: FishEnrichr library GO Molecular Function 2018
Set type: genes annotated to a Gene Ontology molecular function

Genes (131):
acot7, aep1, agr2, asns, asnsd1, atp5if1a, atp5if1b, axin1, baxa, baxb, bcl2a, bcl2b, bcl2l1, bcl2l10, bcl2l16, blm, bmp2b, bmp7a, boka, bokb, cdh1, cdh10a, cdh11, cdh12a, cdh13,
cdh15, cdh16, cdh17, cdh18a, cdh18b, cdh19, cdh2, cdh26, cdh27, cdh28, cdh31, cdh4, cdh5, cdh6, cdh7a, cdh8, chuk, cisd2, crppa, dixdc1a, dmrt2a, dmrt2b, dmrta2, dnm1l, exd1,
flt4, fmr1, fxr1, fxr2, gdnfa, gfer, glceb, golga5, grhpra, grhprb, guca1ab.1, her5, igsf21a, igsf21b, inpp5f, LOC100329245, mcl1a, mcl1b, mffa, mffb, mib1, mib2, miga1, miga2, msh2,
naa60, nanog, nectin1a, nectin1b, nectin3b, nectin4b, nr6a1a, nr6a1b, nrf1, pak1, park7, pcdh19, pld6, plxna3, prmt2, pvrl2l, qtrt1, qtrt2, rab11fip3, rab11fip4a, rab11fip4b, rag1, rnf8, sephs1, si:ch211-141e20,
si:ch211-214p13, si:ch211-222f23, si:ch73-22o12, si:dkey-189g17, si:dkey-237h12, si:dkey-30c15, si:dkey-34l15, slc51a, sppl3, srgap2, stard3, stk10, stra6, tbx1, tcf12, tcf3a, tcf3b, tenm1, tenm3, tenm4, timeless, tpma, tyrp1a, tyrp1b, tyw5,
vdac2, vox, vps25, wrn, zgc:136493, zgc:153993
